PMC6547541-13059 2019 1713 MOESM2 ESM.xlsx-Eig DN-Unnamed 40
Homo sapiens, Enrichr library Rummagene signatures

Study: PMC6547541
Set type: gene sets mined from supplementary tables of open-access papers
Resource: https://rummagene.com/

Labelled down (107):
EZH2, GFUS, GSTA1, GSTA2, GSTA3, GSTA5, H6PD, HMGA1, IL15RA, ITPKA, KIF1C, KLF6, LAMP3, LGR4, LMO4, LRG1, LTF, LYN, MAPK6, MARVELD3, METRNL, MGLL, MICA, MICB, MMP14,
MPST, MPV17L, MUC1, MYBBP1A, MYO1C, NEDD4, NET1, NFATC1, NFKB2, NGEF, NME1-NME2, NME2, NME2P1, NOSTRIN, NPAS2, OASL, OSMR, OTC, OTUD7B, OTX1, OVOL1, PAQR7, PIEZO1, PLA2G10, PLEK2,
PMEL, POLD1, POLD4, POLR2H, POU2AF1, PPRC1, PRDM16, PRR15, PSMB10, RAB27B, RAF1, RHOD, RHOU, RIPK3, RNF144B, SAV1, SEL1L3, SERPINA3, SERPINB1, SGK1, SGSH, SHANK2, SIPA1, SLC25A15, SLC25A37,
SLC26A9, SLC9A1, SMAD1, SMAD6, SMAGP, SMARCD2, SMO, SNX33, SP100, SPATA13, SPRY1, TARBP2, TBC1D16, TET3, TK1, TLR3, TMEM102, TNFRSF10A, TNFRSF10B, TNFRSF10C, TNFRSF10D, TNNI2, TPD52L1, TRAF4, TRPM4,
UBE2U, WDR77, WWC1, YAP1, ZBTB16, ZNF598, ZYX
